# axon choice point recognition

Organism: Homo sapiens
Source: miEAA, miRPathDB GO Biological process mature

microRNAs (1):
hsa-miR-423-3p
